Gene list: GOMF_MICROTUBULE_STABILIZING_ACTIVITY
Species: Mus musculus
Database: MSigDB 2026.2.Mm, GO molecular function
Description: microtubule stabilizing activity
Exact source: GO:0140778

Members (5):
Lima1 Map2 Map4 Map7d2 Mapt
